microRNA set: APOBEC3G mediated resistance to HIV-1 infection
Species: Homo sapiens
Database: miEAA, miRPathDB Reactome mature

microRNAs (2):
- hsa-miR-7978
- hsa-miR-18a-3p
